GO term: chromosome segregation
Species: Danio rerio
Database: Gene Ontology annotations
Description: The process in which genetic material, in the form of chromosomes, is organized into specific structures and then physically separated and apportioned to two or more sets. In eukaryotes, chromosome segregation begins with the condensation of chromosomes, includes chromosome separation, and ends when chromosomes have completed movement to the spindle poles.
Identifier: GO:0007059
Synonyms: chromosome division
Parent terms: is a cell cycle process
Child terms with annotated genes: spindle assembly (37); chromosome separation (2); nuclear chromosome segregation (69)
Aspect: biological process
Evidence codes: IBA biological aspect of ancestor; IEA electronic annotation; IMP mutant phenotype; ISS sequence or structural similarity

Genes annotated directly (13):
- aurkb (aurora kinase B): acts upstream of or within, IMP PMID:19543364
- dsn1 (DSN1 component of MIS12 kinetochore complex): involved in, IEA
- mlh1 (mutL homolog 1, colon cancer, nonpolyposis type 2 (E. coli)): acts upstream of or within, IMP PMID:17237513
- naa60 (N-alpha-acetyltransferase 60, NatF catalytic subunit): involved in, ISS; IBA
- ndc80 (NDC80 kinetochore complex component): involved in, ISS
- ntmt1 (N-terminal Xaa-Pro-Lys N-methyltransferase 1): involved in, ISS
- setdb2 (SET domain bifurcated histone lysine methyltransferase 2): involved in, ISS
- ska1 (spindle and kinetochore associated complex subunit 1): involved in, IEA; IBA
- ska2 (spindle and kinetochore associated complex subunit 2): involved in, IEA; IBA
- ska3 (spindle and kinetochore associated complex subunit 3): involved in, IEA; IBA
- top2a (DNA topoisomerase II alpha): acts upstream of or within, IMP PMID:19380487; ISS
- top2b (DNA topoisomerase II beta): acts upstream of or within, ISS
- ttll11 (tubulin tyrosine ligase-like family, member 11): acts upstream of or within, IMP PMID:36414642

Genes annotated directly: involved in, IBA (12):
- cenpt (centromere protein T)
- mki67 (marker of proliferation Ki-67)
- ndel1a (nudE neurodevelopment protein 1-like 1a)
- ndel1b (nudE neurodevelopment protein 1-like 1b)
- pmf1 (polyamine modulated factor 1)
- spc24 (SPC24 component of NDC80 kinetochore complex)
- tlk1a (tousled-like kinase 1a)
- tlk1b (tousled-like kinase 1b)
- tlk2 (tousled-like kinase 2)
- top1b (DNA topoisomerase Ib)
- ttk (ttk protein kinase)
- zgc:173742 (zgc:173742)

Further genes annotated to more specific terms (78):
nusap1, phf13, wapla, lzts2a, espl1, spice1, sgo2, cenpi, si:dkeyp-115e12.6, haus6, csnk1da, knl1, map9, tubgcp3, tex14, sycp1, wrap73, ppp2r1ba, mapre1a, cenpe, mapre3b, haus4, haus1, abraxas2, trip13,
smc2, znf207b, ncaph2, kntc1, lzts2b, hormad1, abraxas1, mapre1b, haus3, akap8l, pttg1, si:ch211-161h7.4, cep57l1, znf207a, cenpf, ncapd2, bag6l, ncapg2, prdm9, cep63, mapre3a, cep192, nuf2, ncapg, gb:ex154042,
cdca8, waplb, smc1b, spata22, ran, sack1d, kif23, tex15, clasp2, smc4, csnk1db, spdl1, ewsr1a, msh5, haus2, mzt1, seh1l, kif11, terb2, arhgef10, stil, si:ch211-199g17.9, tpx2, mei4, ccdc69,
klhdc8b, ccdc61, bccip
